Organism: Homo sapiens
Source: Enrichr library ARCHS4 IDG Coexp
Set type: genes whose expression correlates most with the named gene across public RNA-seq samples
Resource: http://amp.pharm.mssm.edu/archs4

Genes (299):
CETN2, NHP2, NSUN7, LCA5, KNOP1, RPL13A, SNAPIN, YJU2B, GLO1, FAM162A, COQ2, ERG28, VEPH1, ACTG1P15, NADK2, COPS4, RP11-77O7.1, DCTN6, GAPDHP25, COPZ1, H3P44, COA1, SAG, BNIP3, PRH1-PRR4,
AL358113.1, NANP, VGLL1, PRKAG1, RPL37A, GATC, SUSD2, DENND2B, UBE2L3, MED11, PRSS36, FARSA, DPY19L1P2, TMEM97, XRCC6P1, TIMP4, RP11-566K19.8, CTD-2134P3.2, AC005229.7, PPP2CB, ZNF648, GOT2P3, FABP7, RP11-577H5.5, ARF5,
MTHFD2L, RP11-496H15.2, NFYC, METTL8P1, SREK1IP1, RPL9P16, YEATS4, C2orf42, MPST, TNFAIP1, PSMD8, HNRNPA1P61, KLHL25, KRABD1, TTYH1, SEPTIN10, RP11-335E14.1, SELENOK, DCUN1D5, SUMO2P8, CYP39A1, SNAI2, FABP5P2, FAM187A, RPAP1,
EXD2, SEMA6A, RPL5P15, NPPC, SPRY1, PLEKHA8, FAHD1, GAPDH, HOXB1, AC243587.1, RPL21P66, RP11-149F8.3, RP11-21G15.1, IFNA20P, DARS1, EN2, INSYN2B, RP11-465N4.2, RP11-340I6.6, HNRNPCP6, RP11-213G2.3, ACAT2, GBX2, SAMD10, SLITRK2,
SPCS2, PINX1, EEF1A1P42, ALKAL2, SUMO2P6, RP11-100G15.7, GGPS1, RP11-508N22.9, CLEC18C, ATP7A, RPL7AP8, RP11-79P5.10, ABCC6P1, RBAK, PPIAP11, PAAF1, DMAC2, RP11-208G20.2, MRE11P1, RPL23AP38, TRMT112, CTD-2090I13.3, RP13-512J5.1, CETN4P, TMEM98,
MTCO3P9, MIPEP, VPS28, FOXRED1, EEF2KMT, RPSAP4, OR13E1P, ZDHHC13, KRT18P59, RP11-490K7.1, BCKDHB, TWSG1, PEX11G, ZNF177, AC139143.2, PRDX6, RPL13AP23, WDR53, RP11-229P13.27, TMEM126A, SAYSD1, GINS2, KCNA6, RP5-905H7.10, FAM181A,
POGLUT2, NDST4, RP11-718B12.1, SLC25A1P5, RP11-654E17.2, RPS4XP16, RPE65, AC005086.3, PMF1, GAPDHP58, DPY30, CTB-50E14.5, GLUD1P3, HEY1, MSRB3, RPS27, ALG1L6P, TVP23C-CDRT4, FDPS, SIKE1, DPH3, CENPQ, UPK3B, TRIM50, EPHA6,
RPL7P26, SNRPCP6, SHH, MMAB, GPRC5A, ABHD4, AC096664.1, SAP130, SNRPD3, SLC6A9, SYCE2, RP13-608F4.5, RP1-128M12.3, CETN3, ZNF260, PFN1P4, ID3, EEF1A1P2, TESK2, TBCAP2, CTD-2192J16.20, COTL1, CTC-429P9.4, RP11-51F16.8, PNPLA3,
RSU1P1, RP11-453E17.3, GPC6, MORF4, CNN3, RNF216P1, RPL34P1, AOC4P, ZFYVE19, HSPA8P5, BEX3, GDE1, PSPC1P1, SF3B6, EPHX3, MYL6P3, RP11-168A11.4, RP11-163E9.2, RP11-458F8.3, PSMC1P5, CNPY1, AC012501.3, CFAP184, RPL10P14, SYNDIG1L,
COPG2, RNF182, RP11-154D3.1, MVD, NDUFB3, NPAP1P3, MID1IP1, PHB1P9, PIWIL3, IDI1, NFU1, LRRD1, DGKK, AC009474.2, AL358852.1, KLK6, AIG1, NFYAP1, HMGN2P5, HNRNPKP1, CATSPERQ, PRR35, TMEM200A, HMGCS1, TBL1Y,
PURG, RHEB, AC131097.4, RPS4XP13, SLC47A2, SLC35H1, RAB40A, MRPL27, RP1-27O5.3, RP11-824M15.3, WASH4P, ZNF324, RP11-598D12.4, AC084219.2, WDR13, SDCBPP1, METTL26, ZNF559-ZNF177, DCAKD, NME8, RPSAP63, DZIP1L, USP30, RPL21P38, CACNG4,
SKIDA1, SKIC8, DCDC2C, CTD-2301A4.3, RP11-91P24.3, NSDHL, LPAR6, SRP72P1, RP11-217O12.1, TXNL4B, MCHR1, SNRPD2, RP11-212D19.5, SMUG1, MTCO2P12, NDUFB8P2, AC025750.5, AC078899.1, RP11-475E11.2, VWA7, MDK, HMGB3P6, SNX19P2, AURKB

Gene set: GPR20 IDG GPCR ARCHS4 coexpression
